Organism: Homo sapiens
Source: Enrichr library Reactome 2022
Set type: genes taking part in a curated pathway
Resource: https://reactome.org/download-data

Genes (1890):
RAB17, BTBD1, KLK13, COMMD9, PCSK9, FEM1B, RAB43, RAB8B, GPIHBP1, ADAMTS12, EIF2S3, FARSB, DTL, TRAPPC6A, FUT8, APEH, ST3GAL6, DCTN3, PSMD8, ABRAXAS2, ALG11, NUP133, COPS2, MUC2, PTGES2,
SPCS3, ADAMTS14, RPL35A, ATP6AP2, BIRC5, H2AC4, AURKB, TTF1, CALU, RPL32, FBXO4, USP17L22, ACTL6A, EEF1B2, RGS6, RELA, THY1, SCG2, MGAT4B, SFTPA2, NEURL2, DCAF11, KIN, TUBB6, B4GALT6,
F8, H3C13, UBE2J2, TUBB4A, MRPL16, METTL22, MUC13, DCAF7, ANPEP, H2BC12L, ERO1B, TOMM70, ASB18, OTUD3, JOSD1, USP17L3, H2AB1, ATXN7, UBE2F, KLHL22, FBXO7, OXA1L, SRP54, SATB1, ALG14,
CMAS, B3GLCT, CSF1, NRN1L, RPL4, SEC11A, LRR1, ST3GAL1, TOP2A, MSRB2, NOP58, MGAT5, RAB30, TECTB, SNX3, KEAP1, POMT1, COL7A1, TNNI3, MRPL1, H2BC11, ART4, TGFBR1, PDIA3, DYNC1LI1,
EEF1E1, DPP4, ETFB, CMA1, RAB44, TFAP2C, DCTN1, ST8SIA4, MRPS34, SLC30A7, ARSH, GATA4, RPL27, MRPL38, SPSB1, UBXN7, CUL9, RABGGTA, FBXW7, COMMD1, KNG1, NANP, MAT2B, PLA2G7, SPON2,
SLC30A5, KLHL13, USP33, MRPL51, RAB34, TPST2, CPM, PSMD13, LY6K, RPS6, EIF4H, RPLP2, FFAR1, PCSK1, APP, PSMD10, CDC25A, SLC35A1, SRP72, QSOX1, EXOC8, IGF1, RPL18, ST8SIA1, DHPS,
STAG2, NPM1, ST3GAL5, POM121C, CBX5, LARS1, USP19, LSAMP, PSMA5, NAT8, NARS1, COPA, PIGL, ANO8, NOTUM, SMC3, PARS2, LTF, WSB1, SMAD4, CFTR, H2AC7, GNAT3, UBE2M, FBXO30,
DDB1, RARA, PARK7, PSMC6, FBXW2, ERCC8, ASB14, YKT6, DPM3, CPB2, NCOA1, MRPS23, CALM1, CCT2, ASB2, MTFMT, CTSD, SLC35C1, SSR4, TOP1, DNMT3B, TRIM28, SGPP2, CAPZA2, COPS5,
USP17L19, FGA, MYO5A, PGA3, SLC30A8, SP3, MRPS11, RNF144A, CCDC59, CD109, CUL4A, NTM, NUP155, MAN1C1, NR5A2, DCAF6, RAB20, ASB16, RPL34, SPCS2, RPL38, TUBB8, PLET1, PENK, NDC1,
ACTR10, BARD1, PHC2, SLC34A2, B4GALT1, OTULIN, SPTBN1, DOLK, CCNF, SEC23A, MOGS, TRAPPC1, MAN2A1, PTCD3, TUBA3E, INHBC, ABCA3, MRPL17, TRMT112, GALNT5, OTOA, NICN1, AXIN1, COPB1, GNG8,
VCPIP1, AOPEP, MRPL39, SERPINC1, RPS20, FBXO6, ASB6, PEX2, FBXL12, CPE, UBA6, PSMA1, TFG, MRPL43, B4GALNT2, DPH2, TTLL1, NFE2L2, STX5, STX17, B4GALT2, TANK, CDX2, CSNK2B, DMBT1,
C1GALT1, DNMT3A, SRPRB, KIFC3, PRKN, B3GNT9, MRPL52, APOB, HRC, FBXO41, CFAP73, NAPG, XPNPEP2, GGA3, RPS4Y1, PDIA6, WARS2, HGS, AGTPBP1, RANGAP1, ST6GAL2, H2BC26, ADAMTS20, KLHL9, RPS27,
DPAGT1, POMT2, PTP4A2, NEDD8, XPC, KLHL5, RPS19, PGAP1, RAD23B, VDR, CEACAM7, MRPS2, PTRH2, GFPT2, ARF3, SRP68, ICMT, FBXL3, INO80, COMMD8, NARS2, PSMB8, PIGX, POTEF, AP3M1,
ST8SIA6, MTA1, RPL18A, DCUN1D4, MRPS6, RPL36A, GAN, GNGT2, UBE2W, TMED9, NANS, GNB2, RAB25, B3GNT2, GPR119, SUMO1, SDC2, RAB15, CDC20, RAD21, NUP188, RPL15, AURKA, MUC16, MRPL48,
OTUD7A, EIF2S2, APH1A, DYNC1I1, MXRA8, RPL14, PIGZ, EEF1AKMT2, KIF5A, CUL4B, TPGS1, RAB6B, HIC1, RPL3, PMM2, TAB1, COPB2, PIGG, ALG3, EXOC7, RANBP2, RAB8A, PSMA8, PSENEN, TDG,
AGXT, FGF23, EEF1D, CGB3, KDELR3, APOA5, SENP2, NPLOC4, UBE2S, FARSA, ACHE, CHCHD1, MDM2, PRSS23, THSD7B, TUBB, DCUN1D2, IGF2, H2BC13, ZBED1, NR3C2, STAMBP, CCNA1, THSD4, CREBBP,
GCNT4, MRPL11, MRPS17, H2AC14, LMO7, PIGU, SSR3, PDCL, CES1, H2BC9, ARSA, RPL7, CYLD, SMAD2, MSRB3, GNG2, KLHL3, H2BC3, USP3, RIPK1, TBCA, B3GNT8, TMEM132A, DPM2, RPL8,
VARS2, PAPPA, PSMD11, EIF3J, TRAPPC2, LRRC41, USP17L11, TUBA1B, ALG13, PSMD14, GNG12, TRIM25, AGBL1, UBE2R2, PRL, DDB2, CISH, COMMD2, ST8SIA5, RPL19, USP32, LYPD6B, BECN1, MANEA, PRKDC,
ADRA2A, RAD18, GPLD1, RNF40, KBTBD13, H2AX, ST6GALNAC6, CHST4, ARSJ, P2RY2, ADAMTSL5, TMED2, ADAMTS1, LMAN2, MRPL24, LRRC49, GNB5, EIF2B3, SNCAIP, TARS1, TBC1D20, ADAMTS8, TRAPPC9, DPH5, PFDN6,
KAT2A, RAB24, UBE2E3, COPS4, MARS2, MITF, TUBA3D, APOA1, GLB1, SHPRH, CCT5, RPL23A, FKBP8, GNB4, RNF152, ASXL2, TUBA1C, ADRA2C, KLHL21, PFDN2, RPL39L, NRN1, PIGC, MRPS10, ADAMTS10,
PRND, ADAMTS9, WAC, UCHL3, GPC3, UBE2C, RPL29, RAB19, ADORA2A, ART3, CTR9, NFKB2, FBXL5, MRPL54, COMMD6, NSMCE2, VCPKMT, UMOD, CTSZ, USP17L20, NUP88, CASP8AP2, RAB4A, COG7, DYNC1I2,
MRPS25, NAPSA, FBXO10, LY6G6C, CALCA, PLAUR, NUB1, IGFBP5, PSME3, USP17L18, RPS16, LYZ, RAB7A, MTIF2, STC2, PIGQ, B3GNT6, SPTBN4, PPARA, CCDC8, MTRF1L, EIF3F, PSMD6, SERPINA10, THRB,
SEC22C, MPDU1, ST3GAL4, GALNT2, CXXC1, UBE2T, MCFD2, MOGAT1, FEM1C, AMTN, USP34, GPS1, NUP50, RTF1, GALNT18, CTBP1, CHGB, VASH1, TSFM, CCT6B, SEC24D, BABAM2, ASB4, CKAP4, DCTN5,
RPS4X, PSMC5, MRPL18, SLC34A1, MUC15, RCE1, UBE2L3, UCHL5, FBXO21, NFKBIA, MUC1, SPTBN5, PRKCSH, TBCC, MDGA1, ST3GAL2, IFIH1, SNCA, USP28, EIF1AX, EIF3E, ADAMTSL2, RPL36, UGGT1, RPL6,
SYVN1, H3C7, ST6GALNAC3, DYNC1H1, RAB40C, UBA3, EXOC4, TGFBI, AMFR, BCHE, USP48, TRAF3, GHRL, KBTBD6, TP53, TTLL3, LGALS1, MRPL41, SPSB2, MRTFA, UBE2G1, BCL10, CSF2RB, VNN1, UGGT2,
KIF5B, HDAC4, MRPL9, PPA1, TAF9B, NCOR2, USP25, EIF2B1, CNTN4, SEC16A, FUCA2, COG4, ANKRD9, RAB31, SPHK1, ASB11, RPL31, ENPEP, FCSK, KDELR2, CBX8, RAET1G, MRPS9, RIPK2, RPS8,
AURKAIP1, SUDS3, RPL13A, TTLL12, APOE, SPSB3, F7, MUL1, FN1, FAM110A, FOXL2, ASGR2, KLF4, KCTD7, RAB3A, PSMB4, GZMH, IKBKG, CNIH3, MEN1, FGG, ESR1, C1GALT1C1, VAMP2, NUP54,
NUP153, MMP12, CCP110, PGA4, MRPS21, FUOM, TUBA1A, SKP1, TADA3, GH1, MRPS5, WRN, PRSS41, RPL30, TSPAN5, H2AC6, SORL1, GOLGB1, PSMB1, SEC22B, CCNE1, KLK2, SEC61A2, YARS1, PIGK,
MRPL37, MOGAT3, ASB1, CDC34, CHD3, CPA4, ITIH2, TTLL8, PMEPA1, RPS10, TADA2B, OGT, TNIP2, TMEM115, RAB13, USP30, CP, RPL22, FBXL15, DCAF4, GATA6, RAB37, TSPAN33, CLTRN, MARS1,
SP100, ST8SIA2, RAB32, BMP15, DCTN2, UBA1, FBXO31, GALNTL6, TUBA4B, TMEM129, H2BC1, RBBP7, WDR20, UBE2B, MGAT4A, DCAF16, RAB36, HIF1A, FBXL7, RTN4RL1, BRCA1, GCNT7, PIGF, GNB1, SAR1B,
RPLP0, CRHR2, RNF168, CANX, SIAH2, TSHB, ADAMTS16, H2BC5, RAB26, INHBB, RAB40B, SFTPC, DPM1, SUMF1, CHML, STT3A, PSMC4, VHL, FBXW10, GMPPA, HDAC1, PIGA, MFGE8, EEF2KMT, RAB23,
SPTA1, IARS1, GOLGA2, GALNT14, ABRAXAS1, NR1H3, PSMD2, SFTPD, AREG, RAB1B, SMURF2, RPL41, MEPE, CAPZA3, UFD1, ATXN3L, NPPA, BGLAP, PGA5, APOL1, NSMCE3, LONP2, RPS12, PGR, OS9,
EXOC5, ST6GAL1, SOCS6, GNA15, MRPS14, DMTF1, LYPD5, EEF1A2, USP24, GPAA1, USP9X, MPZ, IL6, RARS1, WDTC1, RAB21, NOP56, FBN1, MRPS33, SMAD1, RNF139, ADA2, MRPL14, TRAPPC5, UBD,
MRPL3, FBXO27, B3GNT5, INHA, UBE2D3, PROC, RPL5, EIF3G, TRAPPC10, TMED7, FOXK1, RAB10, SEC16B, ADAMTS4, STAMBPL1, DNAJC24, DCTN4, ASB9, BST1, EIF5, MRPL23, PIGT, HERC2, GALNT6, RAD23A,
SEC23IP, B4GAT1, PREB, PIGB, RPS25, YOD1, IARS2, SERPINA1, MYC, SEM1, KCTD6, LEO1, FSHB, FOXK2, NAGK, AGBL4, ADAMTS13, DCAF8, HIF3A, COPG2, EPAS1, POLR1A, ULBP2, ACTR8, HDAC7,
B4GALT3, MATN3, FPGT, GALNT8, SRP19, BABAM1, ST6GALNAC2, RIGI, VCAN, PMM1, FBXW4, ELOB, AMELX, NUP107, ZBTB16, PHC3, SLC17A5, NEGR1, SRD5A3, RXRA, SKIC2, LY6G6F, KLHL2, PIAS4, H2AC12,
ALB, RTN4RL2, ALG5, DPH7, KBTBD8, ATXN3, HDAC2, PSMB5, GNG13, COPS7A, KGD4, SLC30A6, EXOC3, PROZ, PSMB10, TGOLN2, F5, TEX101, COMMD3-BMI1, RBBP5, RNF185, TTLL4, ARF4, CTSA, ALG8,
FKBP9, DPH6, WARS1, ASB17, C1QTNF1, STS, TBCE, NOD2, CUL1, GFM2, ASXL1, AIMP2, ADAMTS18, IDE, SMC1A, KDM1B, USP17L17, OTUD7B, ST6GALNAC5, ADAMTS3, IL33, WSB2, CCNE2, COG3, MRPL12,
AIMP1, DCUN1D3, H2AC25, POC1B-GALNT4, SMC5, ADAMTSL3, ETF1, BTRC, COPG1, CCT7, RPS27L, PSMD7, MUC20, ARFGAP1, CDH2, NUP205, GMPPB, APCS, EIF3C, SATB2, FBXL20, TUBB3, APH1B, NGLY1, VDAC2,
MUC12, IGFBP3, XRN2, MRPL58, UBA52, RAB5C, GALNTL5, SENP5, SUMF2, LY6D, GANAB, GSN, RPL22L1, EIF2B2, ACTR5, VDAC1, SEC13, RHOT1, TARS2, HEMK2, COG5, CD52, UHRF2, TTLL10, CTSC,
NCSTN, MUC19, DDX5, FAM20C, THRA, TUBA3C, TRAPPC4, MRPL34, PHC1, KCTD11, UBE2D1, COPS8, MELTF, IGFALS, RPS5, NUP93, CCDC22, TMED3, GNPNAT1, PIGY, AGBL2, GGCX, RPN2, INCENP, H2BC12,
SUMO2, SEC24C, ELOC, PIGM, MIA3, EXOC6, PEX5, POMC, FBXW11, MUC21, RAB29, FBXL4, PTEN, PSMC3, ARSI, LEP, GALNT3, COPS3, MUC4, LMNB2, RING1, PUM2, RPS21, VARS1, DAXX,
TUBB2A, PSMA7, TRIM13, LHB, FAU, MRPL30, DARS1, RNF7, ASB15, MRPL47, HIPK2, KLHL41, RPL26, ITM2B, SEC61G, H2AC1, SEC24A, USP17L5, YARS2, SEC61B, MRPS18B, PSMC1, HSPA8, RPS15, GALNT11,
FN3KRP, MUC3B, USP12, ISL1, TRAM1, RPL3L, DAD1, GNG11, COMMD5, GALNT10, MRPL55, USP2, QTGAL, HNRNPC, UBE2D2, GGA1, LYPD2, NEU4, MUC5B, RNF2, RPL28, MRPS15, LY6E, USP17L8, USP17L1,
THSD7A, ST3GAL3, TULP4, RAD52, RPS4Y2, NUP98, USP7, MBD6, MRPL4, PSMA4, MLEC, SEMG1, RAB33B, SAFB, MDGA2, TFAP2A, JOSD2, MVD, BACE1, OTUD5, NRIP1, RSL24D1, SARS1, GSPT1, LARGE2,
PIGS, H2BC17, POMGNT2, THSD1, FBXW5, ADRM1, PIGH, ARSL, PRMT3, MBD1, MRPL20, TPST1, H2BC21, H2AC20, ACTR1A, CHST10, ST6GALNAC1, AGBL3, STAM, RAB39A, CUL2, CNTN5, SARS2, SPCS1, HDAC3,
MRPL35, RPS11, GOSR2, CTSG, SEC31A, KARS1, TTLL7, TTR, NEU3, ADAMTS7, EIF5AL1, MBOAT4, GALNT9, BIRC2, IGFBP1, INS, TPGS2, MRPL40, CALB1, TNFAIP3, MRPL33, COPZ1, OBSL1, SENP8, UBXN1,
EGFL7, RAB12, DERL2, RPS17, CARD16, ARCN1, MAN2A2, SCMH1, PNPLA2, CTNNB1, MRPL57, GNG3, RPL11, B3GNT4, INO80E, RAB5B, NSMCE4A, SEC61A1, METTL21A, UBC, RPL35, POLG2, RPL9, MBD5, PIGP,
KTN1, RPL39, DPH3, RNASE7, RNF20, GOLM1, USP17L12, FURIN, MARCHF6, EIF5B, TTLL9, SMAD7, PSMD4, ALG6, NUP85, KAT2B, LMAN2L, PIGW, BLM, PAF1, EIF2B5, GARS1, MRPL19, EDEM1, TUBB2B,
OTUB1, USP47, ANK3, AXIN2, RAB9B, COPS6, ALG12, SPON1, TGFA, RAB27A, HARS1, NSF, SPTBN2, CARS2, DAG1, AARS1, INO80B, GNG4, RAB3D, UBE2L6, NUS1, RAB1A, TRAPPC6B, GFUS, CSF2RA,
ADGRF5, ARSD, RAB5A, GCNT3, RGS7, ASB12, PEX13, CCT3, LAMC1, UBE2Q2, TUFM, DYNLL1, LY6H, NUDT14, INO80D, CDC73, PCSK2, MRPS31, PABPC1, SEH1L, COMMD7, IKBKE, TF, RPS14, EPRS1,
RPS15A, IZUMO1R, EEF1G, FBXL19, CTSH, GNG5, DCAF5, ADAMTSL1, NUP42, RAB2B, KLKB1, RPSA, LMCD1, DNAJC3, KBTBD7, RPS9, LYPD4, UBA2, CNIH2, RPL7A, GAS6, WRAP53, DPH1, SBSPON, POM121,
IGFBP7, EEF2, EIF4A1, MUC5AC, VCP, DNMT1, TUBA4A, RPS3, OPCML, RNF181, AMBN, ENAM, PCGF2, LMAN1, RNF5, ALPL, SEC22A, PSME1, ACE, TSPAN14, EIF3I, RNF146, PSMD9, HLTF, PAPPA2,
POMK, RPL10A, ARRB2, MAN1A2, SSR2, INHBA, FOLR2, MYRIP, UCMA, SAE1, MRPS27, SELENOS, EVA1A, STX1A, ZRANB1, ANKRD28, H2AC19, LARGE1, USP17L13, MRPL36, SVBP, ING3, LYPD8, ERO1A, UAP1,
AGBL5, MRPL10, PSMC2, H2BC15, EIF3H, CUL5, L3MBTL2, IGFBP2, SPRN, BMP4, RWDD3, CBX2, ADAMTS6, RPL10L, SRP14, RPL21, DCAF10, UBE2Z, PSMB3, CPB1, CHST8, COG8, GNA11, YY1, CST3,
EIF3A, ADAMTSL4, GADD45GIP1, TNIP3, NR5A1, SSR1, SPTB, EIF2B4, RPS24, SKP2, VBP1, PPARGC1A, MRPL13, KLHL11, B2M, COMMD10, IAPP, PPP6R3, TOMM20, FUT3, TGFB1, CHGA, USP44, PFDN4, GNA14,
GCG, NR3C1, H2AZ1, NUP210, KLHL25, PSMD12, TNKS2, GNGT1, PSMA3, VASH2, RNF128, ZNF350, MUC7, HLA-A, MDC1, F9, RPL27A, TUBA8, C3, RCN1, SCFD1, RAB41, SPARCL1, TBCB, NLRP3,
COMMD3, PIAS1, MAN1B1, ADAMTS15, FSTL1, USP22, SENP1, B3GALNT2, UBB, RPL23, RUVBL1, RRAGA, TOPORS, EIF2S1, USP17L15, CD59, SERPIND1, EIF3D, UBE2H, INO80C, DCAF13, SKIC8, POFUT2, PIAS3, WFS1,
SEMA5A, MRPL21, BRCC3, PROS1, FN3K, TBCD, RGS9BP, TRAPPC3, SEL1L, SOCS5, SUZ12, ASB7, WDR5, MRPS18C, EXOC2, LTBP1, GPR75-ASB3, CDCA8, ZBTB35, PSME2, FBXW8, H4C15, USP37, H2BC14, CAND1,
GFM1, MRPL32, ARSF, AMDHD2, GATA3, RPS28, ALPP, SIN3A, HSPG2, DDA1, ACE2, ANK2, MRPS30, PSMA2, EIF3B, DCAF17, MRPL50, CD55, EIF4EBP1, AHSG, TRRAP, RPL37, HLA-B, NUP214, PIGN,
PFDN5, GALNT12, NUP62, CEACAM5, B3GNT3, PSCA, ASB5, SMAD3, EID3, EARS2, CLSPN, ZDHHC2, ETFBKMT, UCHL1, PIAS2, TTLL6, INHBE, APLP2, EIF4E, DOHH, SCG3, NR1H2, CAPZB, UBE2A, COG2,
ADAMTS17, USP14, NOD1, APOA4, RAB9A, DTD1, UIMC1, DLGAP3, SLPI, CNTN3, FBXO32, RNF123, MRPL45, MRPS24, RNF103, PPARG, TNKS, IGFBP4, GALNT1, RORA, MCRS1, RNF135, GP2, COPZ2, SPACA4,
STAT3, CCT6A, CETN2, MYSM1, EIF4B, TSPAN15, USP17L4, COPE, LAMB1, COG1, TCP1, ST8SIA3, A4GNT, RAB11A, FBXO15, ENGASE, ARL2, RAB22A, DOLPP1, UBE2G2, CNIH1, CUL3, TRIM27, UBE2K, QARS1,
ARFGEF2, FARS2, ODAM, RAB3B, RAB18, FBXO2, ARRB1, DYNC1LI2, B3GNT7, TCF7L2, TXN2, RPS7, UBE2V2, RPL37A, MRRF, HNRNPK, TRAF6, PIGO, TFPT, ST6GALNAC4, FBXO17, NR1I2, TTLL13, FBXO40, NUP37,
EIF5A2, MRPL44, BET1L, TUBB8B, RPLP1, IGFBP6, NTNG2, BTBD6, UBE2N, EIF3M, GNG10, TRIM4, DCUN1D1, TRAPPC2L, KLHL20, GOSR1, RECK, NCOA2, MGAT4C, PPP6C, FBXL14, CSNK1D, LOC124905743, ADORA2B, DYNLL2,
WDR48, EIF3L, GNG7, MAGT1, FFAR4, VNN2, RHOA, GRIA1, FBXW9, MUC6, MTIF3, USP20, USP49, PCMT1, EIF3K, MRPS16, UBE2I, PAX6, RAB2A, CHRDL1, MRPL46, STAM2, COG6, SQSTM1, MMP1,
GAPDHS, SOCS3, B4GALT5, PPP6R1, FBXL13, NUP43, PRSS21, RPS27A, RAB38, SPSB4, EIF4G1, PSMB9, GGA2, MRPL49, FBXL18, ANK1, DCUN1D5, GSPT2, ASB13, PEX14, NUP35, ADRB2, NR2C1, CFP, LARS2,
PEX12, GMDS, TPR, MSRB1, RAB14, H2AC11, H2AC21, EIF4A2, P4HB, USO1, RENBP, ARSK, RPL12, TECTA, RABGGTB, UCN, USP42, ADAMTS5, ASB8, H2BC4, TFAP2B, NEU2, USP11, PSMF1, TTLL2,
ADAMTS2, TRIM26, C4A, USP17L2, NFRKB, MDM4, RPS23, MAP3K7, LYPD3, MRPS7, TUBAL3, USP17L24, CARS1, H2BC18, ADAM10, SRPRA, NPL, USP18, FBXL16, SHISA5, TUSC3, DDX17, PEX10, CAPZA1, PSMB2,
RAB27B, TUBB4B, UBE2E1, SPTAN1, PLG, GCNT1, AAAS, MBTPS1, CDK1, RPS29, SOCS2, MAN1A1, SFTPB, GFPT1, COMMD4, VGF, TP53BP1, FBXO22, ALG9, EDEM3, RFT1, RAB7B, ALG1, MRPS26, FBXO11,
RAET1L, CUL7, PSMB7, CSNK2A2, PCNA, MUC17, PIGV, PARP1, ARFGAP2, SEC24B, CDKN2A, RPS13, ALG10B, MSLN, ALG2, PSMD5, NR1H4, NSMCE1, TTLL11, MAVS, MRPL42, TGFBR2, MRPL53, CAMKMT, MSRA,
CCT4, PSMB6, POMGNT1, ERAL1, PFDN1, ASGR1, VWA1, FBXW12, NR4A2, TTF2, GNAQ, CCNA2, SMC6, NAE1, KLHL42, EDEM2, BET1, LMAN1L, PML, CBX4, DHDDS, FBXO44, PSMA6, GORASP1, RAB39B,
SFTPA1, FSTL3, MRPS18A, ARF5, CNKSR3, RPS3A, MRPL15, MMP2, EXOC1, AARS2, MRPS35, SEMA5B, KIF13A, TAF10, XRCC4, ARFGAP3, SIAH1, B4GALT4, RPN1, RAB40A, TIMP1, GNB3, DARS2, ASB10, PPP3CA,
KIF5C, KLK1, RPL26L1, EP300, FBXL8, NUP58, USP17L21, PGM3, RPL36AL, THBS1, HCFC1, ARSB, TOP2B, FBXL22, FAM20A, PPA2, GNE, EEF1AKMT1, DDOST, RBX1, FOXO4, SEC11C, TNIP1, USP13, EEF1A1,
RARS2, CCT8, USP5, MUCL1, ADAMTS19, BPIFB2, USP26, ARSG, USP8, NUCB1, H3-3B, LYPD1, DERL1, RAB6A, FUCA1, KDELR1, ALPG, USP15, PSMD3, CALR, THBS2, RAB35, OTUB2, RGS11, USP17L10,
BIRC3, RAB3C, SAA2, PSME4, MRPS22, HSP90B1, RPS2, MOGAT2, PSMB11, NUP160, USP4, RAB33A, FBXO9, TTL, DCTN6

Gene set: Metabolism Of Proteins R-HSA-392499
